spermatogenic failure 91
Mus musculus, Alliance of Genome Resources disease annotations

A spermatogenic failure characterized by teratozoospermia, consisting of a misshapen rounded sperm head and detachment of the acrosome, and sperm that fail to attach to the zona pellucida that has material basis in homozygous or compound heterozygous mutation in the CCIN gene on chromosome 9p13.3.

Identifier: DOID:0070590
Synonyms: SPGF91
Parent terms: is a autosomal recessive disease; is a spermatogenic failure
Evidence codes: IEA electronic annotation

Associated genes (1):
- Ccin (calicin): implicated via orthology, IEA based on CCIN (Hsa)
